Factor: Aire (autoimmune regulator)
Species: Mus musculus
Database: ChIP-Atlas target genes
Method: ChIP-seq peaks within 1 kb of the transcription start site, averaged over public experiments; at most 1,000 genes are listed

Genes ranked by mean peak score (1000):
Eapp, Chmp7, Faf1, Birc3, Gpn3, Fam216a, Dynlt2a2, Dynlt2a3, Tex14, Nme1, Tcte3, Asmt, Timm13, Xpnpep3, St13, Ermardl2, Tram1, Il15, Ppp4r3b, Crebzf, U2surp, Khdrbs1, Ermardl1, Pole3, 4933430I17Rik,
Dnajc16, Ermard, Cyba, Birc2, Sprr2a3, Htra2, Ccnt2, Rer1, Morn1, Med6, Clptm1, Get1, Rhbdl2, Rdm1, Sprr2a2, Sprr2a1, Sspn, Ccnt1, Gm4791, Rnf7, Vta1, Ppp1r15b, Hjurp, A730008H23Rik, Tbck,
Aimp1, Dennd4a, Otud6b, Vps26c, Cltc, Map2k7, Eif4e, Slc13a1, Trappc8, Ndufa9, Srrm2, Ubr4, Slc25a32, Dcaf13, Cherp, Tapbpl, Gbp10, Clptm1l, Alpk1, Dph5, Taf9, Rad17, Ak6, Supv3l1, Nuf2,
Rps12, Tmtc3, Mis18bp1, Cep290, Map3k7, Mrpl45, Irf2, Ifnar1, Surf6, Snrpc, Cdk11b, Fbxw7, Hmgxb3, Hivep1, Ptp4a2, Bod1l, Mtrex, Dhx29, Rab15, Ndufa10, Eif3d, Zfp719, Gtf2a1, N4bp2l2, Pdap1,
Bud31, Klhl18, Kif9, Chordc1, Srsf7, Nudt9, Eif4b, Ccdc126, Zfp148, Slc33a1, Polr2e, Mapkapk5, Dcp1a, Slc35b1, Sde2, Sirt6, Ankrd24, Nfkbid, Opa1, Arhgap11a, Gar1, Tsga10, Poc5, Atg5, Akap10,
Etv6, Eef1g, Dhx16, Spen, Gmfb, Rsbn1, Eif2s1, Atp6v1d, Kbtbd3, Aasdhppt, Ubxn1, Polr2a, Tm9sf2, Mob4, Atr, 1700065D16Rik, Skil, Psmb6, Tnfaip3, Med17, BC003965, Tmprss4, Mtf2, Alyref2, Trrap,
Maz, Gtf2b, Birc5, Cfap20, Cct8, Tcp1, Mrpl18, Lig4, Fitm2, Pop7, Hps5, Gtf2h1, Osbpl3, Psmd1, Hes6, Ufl1, Vps29, Rbbp5, Rad9b, Haus6, Cfap298, Ikzf5, Acadsb, Rab33b, Gorasp2,
Cops8, Sec61b, Psmd3, Alg2, Il17c, Gspt1, Gtf3c2, Uvssa, Cacybp, Gpx1, Tfg, Atxn2l, Srr, Smg6, Cox18, Nup58, Thap12, Prpf19, Abhd13, Esco1, Ifrd2, Plb1, Skint2, Klhl38, Nat10,
Dock2, Fntb, Dhx8, Smg9, Golga7, Dock10, Cactin, Zfp62, Msra, Med18, Mvd, Tmem39a, Naa25, Ppp1cb, Poldip3, Nup50, Kxd1, Serp1, Eif2a, Riok1, Cage1, Ddx41, Csnk1a1, Zfpl1, Cdca5,
Uchl5, Ro60, Tdp2, Acot13, Pes1, Elf3, Gtf3c6, Hint3, Fdxacb1, Cfap68, Wdfy2, Spa17, Siae, Lsm6, Tomt, Lamtor1, Polr3f, Dzank1, Epg5, Tufm, Napg, Them4, Pex3, Adat2, Spdye4b,
Rbak, Grb2, Bbs2, Angpt1, Ppp2ca, Atg16l1, Ptgr2, Amz2, Angel2, Arf4, Sfswap, Mtmr10, Sys1, Srsf1, Plekha1, Phb2, Emg1, Ube2n, Sugp2, Armc6, Cnot11, Safb2, Safb, Smap1, Utp3,
Tfrc, Rpl32, Trip11, Nfxl1, Usp16, Odad1, Fas, Clasp1, Arid5a, Mrpl48, Setdb1, Rpl3, Creb1, Ttll5, Erg28, Dars2, Ap1g1, Tarbp2, Mrpl10, Lrrc46, Stk32c, Lrrc27, Rtcb, Hspa9, Rab5if,
Cox5a, Man1b1, Morc3, Gm4925, Arl1, Commd1, Birc6, Cant1, Mpp7, Ttc32, Tpt1, Phf14, Coxfa4, Akirin2, Cdc42bpb, Blnk, Crebl2, Thoc1, Slc38a12, Nat9, Frg2f1, Foxj3, Zfp959, Aftph, Ndufaf5,
Esf1, Brpf1, Sh3bp5, Med11, Pyroxd1, Naa30, Cdc34, Endov, Thumpd3, Arln, Cog7, Mknk2, Ppip5k2, Gin1, Sipa1l3, Alox12e, Pold3, Sart3, Iscu, Mideas, B9d1, Arsg, Smn1, 6330409D20Rik, Ankrd22,
Zfat, Ttc14, Rbpj, Btbd8, Gramd1b, Tubg1, Retreg3, Snx5, Mgme1, Txnl4b, Dhx38, Igsf9, 2310030G06Rik, Rptor, Kpna3, Tln1, Creb3, Ints4, Rad51ap1, Ferry3, Cnot8, Atf6, Snapc2, Il4i1, Snrnp70,
Pak1ip1, Ovol1, Naa40, Mterf1a, Gosr2, Cdk8, Usp48, Sec31a, Nup133, Ncbp2, Ncbp2as2, Vcf1, Mtnap1, Htra4, Fam177a2, Fam177a, Ep400, Rhpn2, Nfat5, Sdhb, Nip7, Cog8, Kdm3a, Coa3, Adamts13,
Fra10ac1, Glt28d2, Ankle2, Clec12a, Orc4, Mbd5, Emc7, Ap4e1, Pgam1, Zup1, Dclre1b, Ap4b1, Scrib, Abhd10, Dgat1, Sdad1, Saysd1, Utp25, Ufm1, Esyt2, Zfp623, Gpr146, Mknk1, 9130401M01Rik, Tmed2,
Pabpc4, Wrnip1, Gmcl1, Ankrd37, Smg7, Zfp213, Mbd1, Shprh, Nek11, Aste1, Trir, Ipo8, Gale, Triap1, Gtf2f2, Gatc, Ptp4a1, Armc8, Afg2b, Eif5a, Ckmt1, Gtpbp1, Mycbp2, Zfp473, Vrk3,
Tmem229a, Grhl2, Zfp408, Kmt2b, Atg10, Zfp119a, Tars1, Csnk1g2, Ndfip2, Tfpt, Prpf31, Bst1, Isy1, Utp15, Ankra2, Zc3h18, Abcf2, Rubcn, Fyttd1, Actr3, Rab6a, Hibch, Atf7ip, Mcl1, Prdm4,
Gm5617, Ddx52, Ssbp1, Znhit6, Zc3h15, Map3k8, Luc7l, Zfp428, Dnajc10, Noc4l, Ddx51, Stam, Cops7a, Terf2, Mrpl11, Trmt5, Slc38a6, Ndufs5, Cntd1, Cdk5rap2, Vapa, Mef2a, Map3k12, Dio1, Rad23b,
Zfyve16, Tmem129, Tacc3, Ptpn2, Insig2, Polr3b, Rad21, Exoc7, Ing4, Tmem147, Tcea1, Srd5a1, Ppp1r8, Nsun2, Borcs7, Septin7, Mapk14, Tasor2, Smc6, Gen1, Clp1, Rbm25, Rfesd, Fem1b, Vdac2,
Txnl1, Tmem250, Exoc2, Anapc10, Abce1, Fam227b, Dync1i2, Dtwd1, Rbm6, Mthfs, Hadhb, Hadha, Azin1, Dnase1l3, Cyrib, Upf2, Bdnf, Ubac2, Rtf2, Nagk, Zbed4, Mthfsl, Rhbdf1, Rassf6, Asxl2,
Mettl25, Lrr1, Ccdc59, Sppl2a, Carmil3, 2300009A05Rik, Sass6, Cap1, Bud13, Ap1s1, Sugct, Mplkip, Ddx20, Eml6, Sema4d, Nras, Eif2s3x, Spata31e2, Ndufs4, Ccar1, Polr3a, Oard1, Nfya, Nfyc, Tnpo2,
Cop1, Prkrip1, Atp6v1h, Clca3b, Adprh, Hcar2, Rabif, Scamp3, Rwdd1, Snrnp35, Crybg3, Lamtor5, Mrps30, Tbcb, Polr2i, Ubn2, Snd1, Wdr12, Ppwd1, Cenpk, Carf, Wdr43, Gtf2e2, Rab1a, Bpifc,
Ubqln1, Sepsecs, Ddx42, Ccdc47, Zmym6, Mex3c, Plekhs1, Tmem33, Mettl23, Kbtbd7, Uspl1, Psmd12, Gid8, Dido1, Tmem167b, Snx17, Eif2b4, Atp5mf, Ranbp2, Cstpp1, Ncf4, Mvk, Mmab, Washc5, Nsmce2,
Kifc5b, Mrpl9, Slc60a2b, Eed, Lamtor3, Adnp, Sf3b1, Mrpl54, Frg1, Ankrd33b, Golga1, Ythdc1, Yif1b, Sf3b3, Cog4, Cdkn2aip, Ppp1r37, Aaas, Usp32, Inpp5k, Hspa1b, Calm3, Tomm7, Htt, Srrm1,
Tti2, Ndufc2, Arl8b, Urgcp, Tmem175, Rbm39, Gak, Rbbp8nl, Ptdss2, Ndufb5, Mrpl47, Ccdc91, Zfp866, Sap30bp, Recql5, Mterf1b, Dad1, Abhd4, Tab1, Pip5k1a, Oser1, Rpl9, Lias, Jak3, Prkab1,
Exoc5, Ap5m1, Ube2q1, Serac1, Gtf2h5, Rmnd1, Dcph1, Ralgapb, Tspear, Erlin2, Diaph1, Erbin, Nbeal1, Zgrf1, Tchp, Nup85, Larp7, Dazap1, Ciao3, Il2ra, Hexim2, Cluh, Ap2s1, Pigbos1, Pigb,
Brd10, Slc3a2, Gtf2h3, Eif2b1, Ube3a, Scnm1, Lysmd1, Etfdh, 4930579G24Rik, Zfp607b, Repin1, Mrpl30, Mitd1, Chst8, Smc2, Rpl30, Proser1, Nhlrc3, Anxa5, 1810062G17Rik, Snx3, Rfc4, Hyou1, Ddx18, Atad3a,
Krr1, Dcaf10, Zdhhc24, Actn3, Tcf4, Vars1, Unc50, D17H6S56E-5, Coa5, Crbn, Wdr77, Ubox5, Fastkd5, Atp5pb, Stk35, Itgb1bp1, Cpsf3, Cnot10, Ndufs7, Gatb, Trappc9, Map3k14, Krt14, Klf10, Nup214,
Atl2, Zfp433, Traf6, Gm32687, Tgds, Or10aa1, Naa35, Phb1, Rps3a1, Smim14, Gss, Bin1, Plekhf2, Dbi, Cox7a2l, Atxn7l1, 3110009E18Rik, Neurl4, Atg4c, 2810408A11Rik, Virma, Serpina3i, Ranbp3, Pcf11, Arl6,
Pip4p1, Hnrnpf, Trim41, Mark2, Mrto4, Emc1, Rel, Prr14l, Dus2, Ddx28, Atp6v0d1, Nsun5, Ccni, 2010109A12Rik, Zmpste24, Tcf25, Coq7, Mrpl22, Mapkap1, Dcaf1, Atp5mc2, Zxdc, Mtpap, Pdss1, Rps14,
Trmo, Rars2, Orc3, Klf9, Pbrm1, Pan2, Ice1, Slc7a7, Anapc4, Mtmr14, Tmf1, Sec61a1, Oga, Snrpe, Snip1, Polk, Dnali1, Chd8, Cert1, Aopep, Usp8, Myl6b, Atp5mj, Cep63, Anapc13,
Sun2, Hspa1a, Fam168b, Zscan25, Nfkb2, Rps3, Nfkbiz, Lyrm9, Ddb1, Nek4, Mmaa, Ccnl1, Ube2f, Snrnp200, Cstf1, Aurka, 1810024B03Rik, Mettl22, Hopx, Zfp94, Rnpc3, Spg11, Ppme1, Gpatch8, Exosc5,
C2cd3, Bckdha, Naa15, Spty2d1, Pdcd2l, 2410002F23Rik, Unk, Klhdc8b, Fnbp4, Ccdc71, Nelfa, Gtf2f1, Npas2, Kifc1, B3galnt2, Prpf38a, Orc1, Polg2, Ache, Lrif1, Cep120, Resf1, Cipc, Cdc5l, Get4,
Atg2a, Zcwpw2, Azi2, Ippk, Zbp1, Rbm5, Wdr70, Tubd1, Rps6kb1, Fkbp1a, Zfp12, Tmem203, Stat3, Ndor1, Aebp2, Ciao2b, Cdc50a, Mdh1b, Fastkd2, Clpx, Gtpbp2, Eif1, Atad5, Zw10, Tmx3,
Trip12, Psmb2, Fbxo36, Tia1, Rasd1, Nedd8, Gmpr2, Fam168a, Cnp, Cenps, Casp4, Atg7, Stx11, Nxpe3, Katna1, Ylpm1, Orai2, Nrep, Eif3f, Smad4, Rnf185, Atp5mg, Ppm1a, Ccdc174, Prcc,
Cenpu, Akt2, Zfp707, Zfp317, Wdhd1, Ube4a, Socs4, Abcb6, Sh3gl1, Capn10, 2310057M21Rik, Tubgcp3, Nvl, Tyw5, Setd3, Maip1, Ccnk, Kifap3, Vcf2, Tbce, Slc35a1, Nbn, Cacul1, Smg1, Psmf1,
Armc1, Tjp2, Rpl21, Hinfp, Ndufs1, Eef1b2, Ddx39b, Pdxdc1, Mpv17l, Srcap, Hspa1l, Fbxw2, Tyw1, Ssu72, Sbds, Cox20, C87436, Timm21, Men1, H4c3, Fbxo15, Cbx1, Mtmr2, Zfp119b, Rab21,
Slc26a8, Ipo9, Erich1, Rpl22, Cct4, Gbp9, Ergic2, Phf23, Cyth1, Parp6, Emsy, Eif1ad, Banf1, Tsfm, Shoc2, Bbip1, Ppig, Herpud2, Cox7a2, Zfp511, Tubgcp2, Tfb2m, Riok3, Coq5, Cnst
